Gene list: saa4
Species: Homo sapiens
Database: Harmonizome dataset GeneRIF Biological Term Annotations
Description: serum amyloid A4, constitutive.  (NCBI Entrez Gene Database, 6291)
Set type: biological term
Association: gene-biological term associations from literature-supported statements describing functions of genes
Measurement: association by literature curation

Genes (9):
SAA1 APOC2 APOB EGF APOC3 APOA1 APOA2 APOE SAA4
